# familial focal epilepsy with variable foci 2

Organism: Saccharomyces cerevisiae S288C
Source: Alliance of Genome Resources disease annotations
Evidence codes: IEA electronic annotation

A familial focal epilepsy with variable foci that has material basis in heterozygous mutation in the NPRL2 gene on chromosome 3p21.

Associated genes (1):
- NPR2 (nitrogen permease regulating protein NPR2): implicated via orthology, IEA based on NPRL2 (Hsa), Nprl2 (Dme)

Identifier: DOID:0081422
Synonyms: FFEVF2; NPRL2-RELATED CONDITION
Parent terms: is a familial focal epilepsy with variable foci
